Organism: Mus musculus
Source: RegNetwork

Targets (163):
Apex1, Arid1a, Atf3, Bap1, Bmi1, Cbx2, Cbx4, Cbx5, Chd5, Cry1, Csnk2a1, Ctbp1, Ddx20, Dhx15, Dmap1, Dnmt1, Esrrb, Ezh1, Ezh2, Fosb, Foxp3, Gata1, Gatad2a, Gfi1b, H2ab1,
H2ab2, H2ab3, H2ac1, H2ac10, H2ac11, H2ac12, H2ac13, H2ac15, H2ac18, H2ac19, H2ac20, H2ac21, H2ac22, H2ac23, H2ac25, H2ac4, H2ac6, H2ac7, H2ac8, H2afb1, H2aj, H2al1a, H2al1b, H2al1c, H2al1d,
H2al1e, H2al1f, H2al1g, H2al1h, H2al1i, H2al1j, H2al1k, H2al1m, H2al1n, H2al1o, H2al2b, H2al2c, H2ax, H2az1, H2az2, H2bc1, H2bc11, H2bc12, H2bc13, H2bc14, H2bc15, H2bc18, H2bc21, H2bc22, H2bc23,
H2bc24, H2bc26, H2bc27, H2bc3, H2bc4, H2bc6, H2bc7, H2bc8, H2bc9, H2bl1, H2bw2, H3c10, H3c11, H3c7, H3c8, H3f3a, H4c16, Hdac1, Hdac10, Hdac11, Hdac4, Hdac6, Hdac7, Hdac8, Hdac9,
Hist1h2ap, Hr, Ikzf1, Ing2, Irs1, Jdp2, L3mbtl2, Macroh2a1, Macroh2a2, Mbd2, Mbd3, Mecom, Mecp2, Morf4l1, Mta1, Mta2, Mta3, Mybbp1a, Nanog, Parp1, Pcgf1, Pcgf6, Pdx1, Phc1, Phc2,
Phf12, Phf21a, Pml, Pou5f1, Rb1, Rbbp4, Rbbp7, Rbpj, Rbpjl, Ring1, Rnf2, Runx1, Sall1, Sall4, Sap18, Sap30, Satb2, Sin3a, Smarca2, Smarca4, Smarcb1, Smarcc1, Smarce1, Smyd1, Sox2,
Sp3, Spi1, Suds3, Suv39h1, Suz12, Tcf7l2, Tet1, Tet2, Tfcp2l1, Yy1, Zfp217, Zfp932, Zfpm1

Regulator: Hdac2 (histone deacetylase 2)
